Keratinocyte Stem cell - Skin
Homo sapiens, Enrichr library HuBMAP ASCTplusB augmented 2022

Set type: marker genes of a cell type
Resource: https://hubmapconsortium.github.io/ccf-asct-reporter/

Genes (103):
- DIPK2B (divergent protein kinase domain 2B)
- LYVE1 (lymphatic vessel endothelial hyaluronan receptor 1)
- CD209 (CD209 molecule)
- CA6 (carbonic anhydrase 6)
- DOC2B (double C2 domain beta)
- MYCT1 (MYC target 1)
- EVPL (envoplakin)
- SPARCL1 (SPARC like 1)
- ARHGEF15 (Rho guanine nucleotide exchange factor 15)
- CPA3 (carboxypeptidase A3)
- SLC60A1 (solute carrier family 60 member 1)
- CLDN5 (claudin 5)
- ADH1B (alcohol dehydrogenase 1B (class I), beta polypeptide)
- CLEC1A (C-type lectin domain family 1 member A)
- ROBO4 (roundabout guidance receptor 4)
- EMCN (endomucin)
- TRIM29 (tripartite motif containing 29)
- KRT5 (keratin 5)
- ECSCR (endothelial cell surface expressed chemotaxis and apoptosis regulator)
- CMA1 (chymase 1)
- PLVAP (plasmalemma vesicle associated protein)
- CAPNS2 (calpain small subunit 2)
- FAM107A (family with sequence similarity 107 member A)
- CCL21 (C-C motif chemokine ligand 21)
- MS4A2 (membrane spanning 4-domains A2)
- TNS4 (tensin 4)
- CILP (cartilage intermediate layer protein)
- ANXA8L1 (annexin A8 like 1)
- SEMA3G (semaphorin 3G)
- ESAM (endothelial cell adhesion molecule)
- HSPA12B (heat shock protein family A (Hsp70) member 12B)
- ELMOD1 (ELMO domain containing 1)
- F13A1 (coagulation factor XIII A chain)
- SHE (Src homology 2 domain containing E)
- PCDH12 (protocadherin 12)
- PKP1 (plakophilin 1)
- VWF (von Willebrand factor)
- FAM180B (family with sequence similarity 180 member B)
- CSF1R (colony stimulating factor 1 receptor)
- CD200 (CD200 molecule)
- SCARA5 (scavenger receptor class A member 5)
- GPIHBP1 (glycosylphosphatidylinositol anchored high density lipoprotein binding protein 1)
- ANGPTL1 (angiopoietin like 1)
- CCL13 (C-C motif chemokine ligand 13)
- TACR1 (tachykinin receptor 1)
- ITIH5 (inter-alpha-trypsin inhibitor heavy chain 5)
- RNASE1 (ribonuclease A family member 1, pancreatic)
- CD93 (CD93 molecule)
- AOC3 (amine oxidase copper containing 3)
- TDRD10 (tudor domain containing 10)
- ANXA8 (annexin A8)
- PECAM1 (platelet and endothelial cell adhesion molecule 1)
- BCL6B (BCL6B transcription repressor)
- KRT31 (keratin 31)
- CCL14 (C-C motif chemokine ligand 14)
- NOTCH4 (notch receptor 4)
- NFAM1 (NFAT activating protein with ITAM motif 1)
- CDH5 (cadherin 5)
- SLCO2B1 (solute carrier organic anion transporter family member 2B1)
- TP53AIP1 (tumor protein p53 regulated apoptosis inducing protein 1)
- CD34 (CD34 molecule)
- WFDC5 (WAP four-disulfide core domain 5)
- CFH (complement factor H)
- TIE1 (tyrosine kinase with immunoglobulin like and EGF like domains 1)
- LILRB5 (leukocyte immunoglobulin like receptor B5)
- MMP27 (matrix metallopeptidase 27)
- AQP1 (aquaporin 1 (Colton blood group))
- CHRDL1 (chordin like 1)
- MPEG1 (macrophage expressed 1)
- COL14A1 (collagen type XIV alpha 1 chain)
- KRT15 (keratin 15)
- GALNT16 (polypeptide N-acetylgalactosaminyltransferase 16)
- SCARF1 (scavenger receptor class F member 1)
- C1QTNF7 (C1q and TNF related 7)
- STAB1 (stabilin 1)
- MYH11 (myosin heavy chain 11)
- CLEC14A (C-type lectin domain containing 14A)
- RAI2 (retinoic acid induced 2)
- CD163 (CD163 molecule)
- RSPO1 (R-spondin 1)
- CD36 (CD36 molecule (CD36 blood group))
- TP63 (tumor protein p63)
- ACKR1 (atypical chemokine receptor 1 (Duffy blood group))
- AVPR1A (arginine vasopressin receptor 1A)
- FGD5 (FYVE, RhoGEF and PH domain containing 5)
- MEOX2 (mesenchyme homeobox 2)
- ADGRF5 (adhesion G protein-coupled receptor F5)
- GLDN (gliomedin)
- TAL1 (TAL bHLH transcription factor 1, erythroid differentiation factor)
- NOSTRIN (nitric oxide synthase trafficking)
- ABCA8 (ATP binding cassette subfamily A member 8)
- CGNL1 (cingulin like 1)
- CP (ceruloplasmin)
- COL17A1 (collagen type XVII alpha 1 chain)
- SERPINB5 (serpin family B member 5)
- BTNL9 (butyrophilin like 9)
- APLNR (apelin receptor)
- MGP (matrix Gla protein)
- SIGLEC1 (sialic acid binding Ig like lectin 1)
- RGS5 (regulator of G protein signaling 5)
- DSC3 (desmocollin 3)
- C7 (complement C7)
- FOLR2 (folate receptor beta)
